# placenta disease

Organism: Rattus norvegicus
Source: Rat Genome Database disease ontology annotations
Evidence codes: ISO sequence orthology

A uterine disease that is located in the placenta.

Genes annotated directly (4):
- Igf2 (insulin-like growth factor 2): ISO from CTD PMID:12087403
- Prss8 (serine protease 8): ISO from CTD PMID:24722141
- Spint2 (serine peptidase inhibitor, Kunitz type, 2): ISO from CTD PMID:24722141
- Tnf (tumor necrosis factor): ISO from CTD PMID:16007645

Further genes annotated to more specific terms (200):
Aars2 Ace Acta1 Actg2 Acvrl1 Adamts3 Ager Agt Agtr1a Alg1 Alg14 Alg8 Amer1 Ap4m1 Arfgef1 Arid1b Asl Asxl1 Asxl3 Atp5po Bhmt Bltp1 Brca1 C2cd3 Cacna1c
Cc2d2a Cdk13 Cep120 Cep290 Cftr Chat Chd7 Chmp1a Cited2 Clcnkb Clpb Cntnap1 Col1a1 Col2a1 Crebbp Ctnnb1 Ctsa Cyp19a1 Cyp26b1 Ddx3x Dhcr7 Dnah11 Dnajb11 Dnmt3a Dok7
Dync2h1 Dyrk1a Ebf3 Efl1 Eftud2 Emp2 Ep300 Epo Erf Exoc3l2 Eya1 F2 Fas Fbn1 Fbn2 Fgd1 Fgf8 Fgfr3 Flna Foxf1 Foxp4 Gabbr2 Gatad2b Gbe1 Gjb3
Gldn Gnas Gnb2 Gpc3 Greb1l Grin1 Grin2a Grin2b Hcfc1 Hdac8 Hivep2 Hspg2 Ift172 Ift43 Il1a Il6 Inf2 Insr Itga2 Kat6b Kcnj1 Kcnq2 Kdm5b Klhl40 Kmt2d
Lhx9 Lmx1b Lnpep Lta Lztr1 Magel2 Map2k1 Map2k2 Mbl2 Med13l Mkks Mks1 Mmp9 Mthfd1 Myh6 Mylk Myo15a Myrf Nalcn Nav2 Ndufaf8 Nek1 Nf1 Nipbl Nos3
Notch2 Npc1 Nras Nsd1 Opa1 Pacs1 Pdgfa Pdgfb Pdgfra Pdgfrb Pdpn Pdx1 Piezo1 Pigl Pign Pkd1 Pkd2 Pkhd1 Pla2g6 Plod2 Pmm2 Pms2 Polg Ppargc1a Ppp2r5d
Prmt7 Proc Ptpn11 Pus7 Rad51 Rai1 Rit1 Rpl3l Sacs Samd9 Scn2a Serpine1 Sh3bp4 Shh Slc12a1 Slc20a2 Slc26a3 Snrnp200 Son Sos1 Strada Stxbp1 Supt5h Surf1 Tbce
Tgds Tgfb1 Timp3 Tmem161b Tmem260 Tmem67 Tmem70 Tor1a Tpm3 Trem1 Trio Trpm3 Ube3b Ugp2 Unc79 Usp11 Usp9x Vac14 Wapl Wdr45 Xylt1 Zbtb18 Zbtb20 Zc4h2 Zmym2

Identifier: DOID:780
Synonyms: placenta diseases; placenta disorder; placenta disorders; placental disease; placental diseases
Parent terms: is a uterine disease; is a Pregnancy Complications
Child terms with annotated genes: chorioamnionitis (10); oligohydramnios (83); placenta cancer (7); placental insufficiency (12); polyhydramnios (95); placental abruption (11)
